Relations of Homo sapiens RBP2 in MSigDB transcription factor motif sets, through Pathway Commons

RBP2 has its expression controlled by FOXI1; FOXO3; FOXO4; HNF4A; LEF1; NF1; PPARA.